Set: tight junction assembly
Species: Homo sapiens
Database: Harmonizome dataset GO Biological Process Annotations 2025
Description: The aggregation, arrangement and bonding together of a set of components to form a tight junction, an occluding cell-cell junction that is composed of a branching network of sealing strands that completely encircles the apical end of each cell in an epithelial sheet. (Gene Ontology, GO_0070830)
Link: http://amigo.geneontology.org/amigo/term/GO:0120192
Set type: biological process
Association: gene-biological process associations from curated gene annotations
Measurement: association by literature curation

Genes (55):
ACTG1, AFDN, ARL2, CDH5, CLDN1, CLDN10, CLDN11, CLDN12, CLDN14, CLDN15, CLDN16, CLDN17, CLDN18, CLDN19, CLDN2, CLDN20, CLDN22, CLDN23, CLDN24, CLDN25, CLDN3, CLDN34, CLDN4, CLDN5, CLDN6,
CLDN7, CLDN8, CLDN9, DLG1, DSG3, ECT2, ESAM, FRMPD2, GRHL2, ILDR1, LNX1, LSR, MARVELD2, MARVELD3, MICALL2, MPP7, OCEL1, OCLN, PARD3, PATJ, PDCD6IP, PECAM1, PKN2, POF1B, PROC,
RAB13, RAMP2, SLC39A9, STRN, TBCD
